trigeminal nerve
Homo sapiens, Harmonizome dataset TISSUES Text-mining Tissue Protein Expression Evidence Scores

Either of the fifth pair of cranial nerves, having sensory and motor functions in the face, teeth, mouth, and nasal cavity. (BRENDA Tissue and Enzyme Source Ontology, BTO_0001072)

Set type: tissue
Association: protein-tissue associations from automated text-mining of biomedical literature
Measurement: association by text-mining

Genes (472):
CALCA, TAC1, TRPV1, BCS1L, FOS, NPS, FAT1, TRPA1, NGF, P2RX3, HTR1F, NF2, TRPM8, TACR1, GAL, POU4F1, NPY, GYPC, PVALB, NTF3, CHAT, KNG1, BDNF, OPRM1, TH,
RAMP1, MARCHF7, PDYN, EIF2AK3, GDNF, IFT122, NTF4, PENK, CALB1, SST, P2RX2, PAX3, CACNA1A, DBH, SLC17A6, NGFR, SLC17A7, SEMA3A, CRLF1, ACHE, HTR3A, PNOC, CCK, SCN10A, VIP,
CALB2, KCNK18, GNAT3, TRPC7, TRPV2, NEUROG1, POU4F2, ADCYAP1, SPAG11A, NF1, HTR1B, NTS, AIF1, GAD2, ANK1, ARTN, P2RX1, KCNG4, ACKR1, HOXA2, SPAG11B, IARS1, OPRL1, NRTN, CALCRL,
HTR1D, IGLL5, LINGO3, ATF3, DNAJC28, HOXB1, GFAP, SNAP25, BNIPL, DECR1, LMLN, HCRT, GJD2, HTR1A, HCN1, GABRA6, NUMB, ASIC3, LDB1, CSPG5, ISL1, GLS, CHRNA4, SCN11A, CNTF,
TRPV4, TLX3, TRPM5, CRH, GRM5, MEGF8, LYPD6, PLXNA4, PHOX2A, SEMA3F, CXCL17, TRPM3, TPH1, GLS2, CAMK2A, GABBR1, TCTN2, GRIN1, SCG2, GRP, TXLNA, MBD1, TRPV3, CIRSR, PSENEN,
ROBO2, GLB1, SIX4, PTP4A2, RBFOX3, NRP2, SCN3A, TRANK1, TLX1, HSPB8, CNTN2, MBP, ABCE1, GRIA1, POMC, SCN8A, GRIN2B, CNR1, NPFF, GNG3, NT5C1A, SLC17A5, DARS2, H2BC21, P2RX7,
LINGO2, NOTCH1, PPP1R14C, P2RX4, FOXJ3, TECTA, ASMTL, MRGPRD, ZMYND19, WDR1, GRIN3B, ANO8, GPHN, POU4F3, TACSTD2, PLXNA3, NRP1, IL1B, VIPR1, OSMR, DLAT, ATP6V0C, INSRR, TNNT1, DCANP1,
ENO2, PGRMC1, LRCH4, NOTCH3, CDK5, USO1, PHACTR3, ONECUT3, ASIC2, PTH2R, EPHA7, MDGA2, MME, EPHA3, GLRA2, DLX3, HCN3, PRUNE2, SCN7A, SLC18A3, RXRG, SNX9, ADRA2B, SPAG1, SDF4,
EYA2, PNMT, CDH4, HCN2, PANX1, BCHE, HMOX2, NTN3, SEMG1, GRM1, AQP1, GRIN2A, HVCN1, NOTCH4, ESR1, MPZ, KCNJ10, TBX20, EYA1, SIX1, TNS1, IGSF9, CA13, GRIN3A, TRH,
NEUROD1, ACP3, JUN, NXN, NLN, BMP4, TRMT1, LMX1B, RAB24, TOE1, KCNK9, PAX2, PITX1, ONECUT1, PMP22, MRGPRX1, GAP43, LEP, SNAP23, SLC17A8, F2RL1, KDM1A, FABP7, IGF1, RCOR1,
PTGER4, CALCB, DPYSL3, NPDC1, KCNAB3, SOCS2, GLUL, GAD1, SYT5, PTH2, CNTN1, GJA1, CD4, ANO3, VAMP2, CA4, RUNX3, NPSR1, HOXB2, ALB, PJA1, FGF8, SEMA7A, MDGA1, ZIC5,
PSPN, RRM1, RUNX1, GJB1, PSMC3, CANX, NOL3, KCNC4, SYP, IFNAR2, ONECUT2, EPN1, GRIA4, DYNC1H1, NPTXR, HRH3, KCTD15, PRKCB, HAVCR2, NECTIN1, STAU2, DST, HOXA3, FZD7, IL6,
OSM, TNFRSF1B, FXYD6, PTN, NRCAM, CDH2, MT1B, LTK, WDFY2, TNF, IGSF6, TACR3, PTGS2, PPY, MRGPRX2, AQP4, SPSB1, HSPG2, AEN, EIF4G2, PIGY, NFKBIZ, CTSC, PLEKHG4, KCNC1,
ASCL1, TARDBP, MNX1, ALG10, UCN, ACE, GDF5, B3GAT1, PRKAR1A, ADORA1, CRABP1, CXCL10, DPP7, NENF, RIDA, GRIK1, GBX2, NPFFR2, DLX1, NPR1, EYA4, DBNL, CASP3, EPHB3, GAS7,
RESP18, MECP2, ESR2, GUCY2C, NTRK2, ADRA2C, NCAM1, SLC18A2, TMX1, EPHA4, SNCG, MCHR1, GFRA1, CCL26, FGF9, ARL6IP5, KCNJ12, TGM5, PTPRG, EDN3, ELL, SETD1A, TMTC1, KCNJ4, EFNA1,
SLC1A1, LGALS4, GREM2, NMT1, FGF5, TNR, MYOC, BCAN, EDN2, DYRK1A, NPR3, ATOH1, MYOD1, TXNL4B, EPHA2, CHRM2, UBE2K, ITGA2, NSF, IL1R1, DBI, GALR2, H4C14, H4C5, H4C11,
H4C3, H4C9, H4C2, H4C8, H4C4, H4C1, H4C12, H4C15, H4C6, H4C13, H4C16, MYCN, IRF6, OPCML, TACR2, NACA3P, NDUFB11, IGF2R, PDE8A, NPFFR1, FGF10, HSF1, BNIP2, PDE11A, MAP4,
AKAP5, NACA, SRPX2, CLEC4A, SULT4A1, OFD1, CRX, HAND2, VCAN, TMEM51, HOXB8, CBL, NTM, DNAH12, DNAH14, MYOG, PDE9A, MAG, REXO2, ALDH1L1, CAMP, RYR1, GNRH1, RPGRIP1L, DNAH5,
CALM2, CALM1, CNTN6, SLC38A1, CALM3, PYGB, PYGL, PYGM, NTRK3, AVPR1A, FGF7, DNAH9, KCNA6, TAC3, SLC38A2, ALDH5A1, MC4R, PDE10A, TNNT2, KCNQ4, SPTA1, PLA2G3
